Organism: Homo sapiens
Source: ChEA3 tissue library, lung
Content: genes co-expressed with the factor in samples of this tissue

Co-expressed genes (300):
HOXC10, SF3B4, PIP5K1A, ADRA2C, KISS1R, MCIDAS, GBX2, FADD, CDX2, PKMYT1, USP39, GAPDH, HAPLN2, GATA4, ILF2, HJURP, SRP54, ZNF687, DHX37, VAX2, RFC5, HOXD11, NKX2-8, NKX2-3, CALR3,
RP11-474G23.1, CDCA3, ATXN7L2, C19orf81, TFAP2A, KIF4B, RRM2, FOXL2, CRTC2, UBE2T, RAD51AP1, RP11-49P4.7, NKX2-5, SLC45A1, KCNK15, FANCG, CTD-2139B15.1, OR10AE3P, H2BC13, ANKRD63, AC005307.3, UNCX, RTEL1, AC006486.9, OR8B9P,
ANP32E, DDX12P, CKS1B, UFSP1, WDR4, HNRNPAB, TRAIP, CCDC137, PITX3, KREMEN2, AURKB, TARS2, AC145212.1, WRAP53, MELK, TROAP, TEDC1, MTNR1A, CT62, LRPPRC, CDC45, RNGTT, CTPS1, RAD54L, RP11-96L14.8,
RBM15, MMP17, RP11-109L13.5, CDCA8, UBE2S, BCL2L12, RCC1, ISL2, EXOSC3, RPS6KB2, VPS72, NAGS, KIFC1, DAP3, IGHMBP2, H2AC11, PSMD1, ZNRF2P3, CDCA2, BRME1, HMX1, H3C8, WDR70, AF131216.1, VSIG8,
AC006538.4, PSMD4, H2AC10P, C1QL4, PANK4, ENSA, MRPL9, MCM10, NOP2, RPS21, CTB-14A14.2, EMG1, MSH2, H2AC3P, DAMA-236L13.20, CHTF18, DNAJC11, ORC1, PPAN, ALYREF, ID3, WT1, PRORP, ARHGEF39, BOLA2P1,
CTTN, GPHN, PTCD3, SART3, SNRPA, THUMPD2, NCAPH, B4GALNT1, AC018712.2, H2BC4, NPM3, PHF20, TOE1, DDX27, H2BC7, ACAD9, NCAPG2, TEDC2, REEP4, LYSMD1, UBE2C, KLF2P3, MECR, CRH, AJM1,
BRMS1L, HNRNPC, RBM19, RP5-862P8.3, DDX46, RNF31, MYBBP1A, SLC39A1, SACK1D, INCENP, RP11-475E11.9, NOC4L, HROB, PPP1CA, RP11-22B23.1, RRP7BP, BUB1, GATAD2B, CTB-60B18.22, PUS1, MAGOHB, H4C3, CIP2A, PSMB4, MAGOH,
HNRNPA2B1, TRMT11, RPIA, MRPS30, RP11-977G19.10, ETV4, HOXC11, TK1, COX6A1, GALNT14, RFC3, NDOR1, BLM, RAD1, GJB7, PEX14, BP-2171C21.6, ABCC11, ZNF786, RMND1, TCHH, TAF13, ALG8, EZH2, NUP88,
DDX31, TRMT10C, CDH24, GARIN5A, CDC6, LDHB, TEKT4P2, RP1-169K13.3, DENND4B, BUB1B, MAP3K14, PRIM1, PDSS1, FAM86GP, PAX3, IQGAP3, KIF22, SRSF9, JTB, PMS2, CBX8, CCDC142, WBP11, RRP9, H2BC15,
DBF4B, FAM43B, TGIF1, FIGNL2, NUP35, TPM3, TIGAR, PFDN6, TDRKH, RHBDD3, MYO19, CENPO, ADGRF3, DNAAF19, PAQR4, VARS1, FOXO1B, PMS2P4, FAM117A, HOXD9, IPO4, C5orf34, IGF2BP3, C2CD4C, LNP1,
KCTD13, THEM4, VPS45, RPL38, XXBAC-BPG246D15.9, RP11-1021N1.1, SLCO4A1, SRSF2, FZR1, PCGF6, RP11-209A2.1, CLTA, ANAPC7, LARS2, RP11-496I2.7, NPY, AC004987.10, ZNF775, REXO4, WDR62, HOXD3, CCR10, MNAT1, MRPL38, SRBD1,
SHISA8, ST7L, SRSF10, SAFB, RPL35, RP11-53M11.5, CCDC61, POLR2D, FBF1, RP11-77K12.1, PPIA, RP11-262H14.5, MCM3, BAZ1A, PPP6R3, LHX2, DDX20, LHX5, FLAD1, NUP155, KPNA2, MRPL12, COX7A2, ADCK5, HCG4P5

Transcription factor: GSC (goosecoid homeobox)
